Organism: Homo sapiens
Source: Harmonizome dataset DisGeNET Gene-Disease Associations
Set type: disease
Association: gene-disease associations curated from genetic association studies
Measurement: genetic association by data aggregation from genome-wide association and other genetic association studies

Genes (695):
SMARCB1, ADRA2B, NEUROG1, GLI1, CSF3, GPC3, SYT1, GPR137, CRMP1, MCL1, CD274, GSTM2, NOS2, F3, MCM2, PTK2B, H3C10, EFNA5, PSMD9, NGFR, MAP1LC3B, IFI27, SLCO6A1, PTPA, H3C7,
SPINT2, POLD1, CD99, IL6ST, SSTR4, GRK5, CRABP2, UHRF1, PRKAR1A, CDKN1B, USP37, TPM3, SFRP2, GAB1, SMN1, LASP1, SOX2, GPR37L1, ERCC2, IL2RB, RPH3AL, TERT, HLA-A, BDNF, TMED7,
FGF2, ZMYM3, CHRM2, GORASP1, BRCA1, LIFR, GFI1B, BMP7, CAMK1, EDNRA, ESR2, SMO, FOXS1, ADAM8, BARHL1, ASPG, EIF4EBP1, MDM2, VEGFA, AHR, GPR68, PLAU, CDH2, KDM1A, MAP3K8,
PIK3CG, REST, IDUA, SMYD4, H3C4, ZNF521, CDK6, LPAR2, FOXG1, SPP1, HAND1, EPHB2, MMP2, RALGDS, FAS, APRT, LAMTOR2, NTRK2, CDK5, S100A1, NEUROD1, GNAS, PSIP1, DNER, MARK2,
UBE2J1, CDK16, IL17A, IGF2, EIF4E, HOXB4, CIP2A, MAD1L1, MAPK14, CLDN11, RIOX1, BECN1, ZBTB18, HMGB1, KHSRP, PDCD4, ACTB, TNFRSF1B, EIF5A2, CD276, GRB2, TOP2A, L3MBTL2, PPP1R15A, TFRC,
NTRK1, H3C1, PRL, ABCB1, RAC1, SUFU, C3, MAP3K2, AXIN1, CDKN2A, CD24, F2RL3, HPSE, AFM, ARR3, TREH, EGF, ZIC2, HDAC5, ATM, ESRRB, CYP3A5, CCND2, KMT2B, CDKN2B,
TUBB3, GRM4, NPR3, CCN2, MAP2K5, PECAM1, CRK, PIAS3, EZR, IFNG, GNL3, MTSS1, TAFAZZIN, LDHA, SOX4, VIP, SPARC, SDC1, OLIG2, EIF4E3, ITGB1, HMGA1, EFNA3, NOS1, RPS27,
TNPO1, THBS1, TICAM2, NRL, TWSG1, SERPINE1, EPHB1, PDGFRA, RASSF1, DKK1, SULT1E1, STAT3, NRP2, NTN1, CREBBP, NR1I3, CXCR4, KCTD15, CDCA7, POU4F1, STRADA, HIC1, CRISP2, RELA, DNMT1,
VAV1, DVL2, GYS2, PRDX3, DNAJC15, PLK1, PPARG, GFI1, SCN8A, SRC, NES, CSNK1A1, ADRA1A, LYAR, FOXM1, HSP90AA1, DDX42, SIGLEC7, EPAS1, ASPM, GLI2, GABRA5, IRS1, EIF4A2, PPARD,
COMMD3-BMI1, IDH2, FOLR1, SPG7, DTL, SPZ1, CDH5, GJA1, PPM1D, ARHGAP36, MXD1, RASGRP3, LAMC2, GDI2, NEURL1, KAT2B, CUX1, ADGRB1, PAX5, MGMT, SLC7A5, H3C3, MAP3K1, H3C6, PROM1,
BCAT1, SLIT2, TP53BP1, TGIF2, PCNA, WEE1, MAPK1, MYCL, KCTD6, KBTBD4, BRS3, CDK2, DDX3X, H3C11, CIB1, PAFAH1B1, RNF19A, SNAI1, MFAP1, SKA3, OVCA2, H3C8, TRIM13, GSTM1, CIZ1,
MMP9, MBD2, NFKBIA, BCR, TDG, L1TD1, PRSS55, ABCG2, IFNB1, SUB1, EZH2, EGFR, ERBB2, MARCKSL1, BRAF, ACKR3, NT5E, RBP2, KIF3A, GSTT1, MCM4, TP73, PNMT, HIF1A, CDK2AP2,
PTTG1, IL23A, MPL, DCDC2, SOD2, POMGNT1, NBN, CASP3, LIN28A, AKT1, EEF1D, COL9A1, SGK1, NRP1, SHH, EPHX1, SIRT1, CANX, LAT, NRBP2, EEF2K, PDIK1L, CXCR6, THBS2, ZNF331,
IL4, BMI1, NR1I2, TNFRSF10A, NTRK3, GLI3, COL1A2, CADM1, MAP2, TOP2B, PTCH1, KDM6B, MTA1, FECH, SNAP25, MTOR, H3C12, CDK4, LIG4, POLDIP2, SOCS1, LRPPRC, CCL2, OTX2, NR4A1,
HOXA5, KCTD21, TSC2, TMEM200A, DMBT1, SYP, KDM6A, PIN1, CYP1A1, BRD3, COL9A2, TSC22D1, DKK3, KMT2C, CDKN2D, TRPC4, MKNK2, GSR, REN, S100A6, CD163, TOP1, POLD3, S100B, ZIC1,
MAPK8, CASP9, NHLH1, CDK1, ASS1, MMP14, TMED7-TICAM2, S100A9, EPHA7, LIN28B, SKP2, IGFBP3, CTSB, ABCC1, HELLS, PIK3CB, MDM4, RNF8, MYB, DAB2IP, WLS, UNC5B, MAP4K1, BAG3, PRUNE1,
H3C2, MCM3, MED27, GRIA1, AIMP2, BATF2, GRPR, MAP3K3, RRM1, SMAD3, TRIM59, CD1D, SH3GL1, E2F1, KCNH5, POU5F1, HCLS1, KMT2D, ABR, ARL13B, KMT5A, DHDDS, TBC1D9, MSH3, SFRP1,
RPS20, DCX, VIM, PPARA, BTG3, CASR, TGFB2, SLC52A2, RIOX2, RBPJ, BRD2, PRMT5, WNK1, APEX1, INPP5E, CDCA7L, NOTCH1, FUT4, ELAVL2, EFS, HHIP, MCM10, CDKN2C, PRDX1, CDH1,
CDK9, PMS2, PID1, TCF4, PHF5A, HK2, SLC5A5, FOXR2, PTEN, SF3B6, BIRC2, GSTP1, GSN, SESN2, MXD3, CSF1R, EFNB1, MEIS1, ALOX5, CHEK1, SOCS6, SCARB1, METAP2, FAT1, EYA1,
L3MBTL3, EPHA1, MAP3K20, JAK2, YAP1, SON, IL6, INSM1, NGF, IRS2, DHFR, ACHE, BAX, CCM2, PAWR, FRZB, IDH1, PTGDS, GH1, EPHA3, CILK1, HGF, MYC, SST, ALK,
PARP1, PAX3, RPL30, RAD51, KHDRBS3, PSCA, CRX, HPGDS, OTX1, MKNK1, TNKS, ACP3, TTR, SET, MYCN, PVR, BRD4, PTCH2, SMN2, ABCC8, SOCS3, PCYT1A, MMUT, DAPK1, MT-CO2,
PLEC, SLC8A1, EIF4G1, JAG2, HEY2, TCF7L2, GRK6, AHSA1, TEAD4, CHD7, ZNRD2, KDR, SLC25A16, PAX6, F2R, IDO1, DCTN6, KCTD11, MAP4K4, ATOH1, CDC25A, MCM7, GRHL3, TCF3, GRAP2,
GRK2, SUN2, CCNB1, TF, TIMP3, IGF1R, MAP2K7, CYP1B1, SOX9, NNAT, NTF3, AQP6, POLB, MYO18B, RICTOR, TP53, ERBB4, IRF1, MELK, WDR11, BTG2, MAP2K1, SNCA, TNFSF10, TRIM32,
EBF3, GPR42, GNRH1, FAP, HES1, S100A10, DRD4, WNT5A, BRCA2, RITA1, TYMS, FABP4, AR, HUWE1, COMP, MEF2A, CCNE1, MET, H2AX, PIK3CA, KLF4, FBXW7, TNF, SOX11, CALB1,
JAG1, APC, S100A4, KIT, MAP2K2, BMP2, CTNNB1, HOXA10, KDM4B, CHPT1, FBN2, ITGA5, HDAC9, USP7, MSH6, FZR1, BCOR, MPEG1, FASLG, KIF22, DIS3L, PLK4, PTPN11, CXCL12, ATG16L1,
APOE, ITGAV, COL18A1, AKAP12, SCML2, MAPK3, KAT6A, DDX31, IRF2, MSI1, WNK4, CREBZF, PRAME, RAF1, SCG5, PTGS2, CCND1, DNMT3A, PRDM2, ELAVL1, GFAP, STMN1, DNMT3B, ALX4, ESR1,
SMARCA4, CSF2, GCN1, CCDC8, ITGA2, ASAH1, FLI1, PDGFRB, CCR2, EHMT1, RPP14, CASP8, IGF1, COL9A3, KIF14, TTK, AURKA, SPOPL, CXADR, BRPF1, PIK3CD, AURKB, ATP7A, BCL2, SLC1A2,
PKM, LIF, PCDH10, GPR161, FSTL5, KDM4C, HMOX1, MNT, CYP2B6, PCGF2, C3AR1, GJB2, SLC16A1, ARHGAP24, GSTK1, HDAC1, MAPK7, MXI1, ROR2, RFX1

Gene list: Childhood Medulloblastoma
Link: https://www.disgenet.org/browser/0/1/0/C0278510
